Organism: Saccharomyces cerevisiae S288C
Source: Gene Ontology annotations
Aspect: molecular function
Evidence codes: IDA direct assay; IMP mutant phenotype

Genes annotated directly (1):
- PFY1 (profilin): enables, IDA PMID:8247001; IMP PMID:8247001; IDA PMID:9698363

GO term: proline-rich region binding
Binding to a proline-rich region, i.e. a region that contains a high proportion of proline residues, in a protein.
Identifier: GO:0070064
Parent terms: is a protein binding
